replication fork processing
Saccharomyces cerevisiae S288C, Gene Ontology annotations

The process in which a DNA replication fork that has stalled is restored to a functional state and replication is restarted. The stalling may be due to DNA damage, DNA secondary structure, bound proteins, dNTP shortage, or other causes.

Identifier: GO:0031297
Synonyms: collapsed replication fork processing; recovery from replication fork arrest; recovery from replication fork stalling
Parent terms: is a DNA-templated DNA replication maintenance of fidelity
Child terms with annotated genes: replication fork reversal (4); mitotic recombination-dependent replication fork processing (1)
Aspect: biological process
Evidence codes: IBA biological aspect of ancestor; IEA electronic annotation; IGI genetic interaction; IMP mutant phenotype; ISS sequence or structural similarity; NAS non-traceable author statement

Genes annotated directly (15):
- CHK1 (serine/threonine protein kinase CHK1): acts upstream of or within, IGI with EXO1 PMID:18593882; IGI with RAD53 PMID:18593882
- CSM3 (Csm3p): involved in, IEA
- DUN1 (serine/threonine protein kinase DUN1): acts upstream of or within, IGI with CCR4 PMID:17158920
- GLC7 (type 1 serine/threonine-protein phosphatase catalytic subunit GLC7): involved in, IMP PMID:19884341
- MHF1 (Mhf1p): involved in, IBA
- MHF2 (Mhf2p): involved in, IBA
- MMS1 (Mms1p): involved in, IMP PMID:18704118
- MMS22 (Mms22p): involved in, IMP PMID:18704118; IEA; IBA
- MMS4 (Mms4p): involved in, IBA
- MRC1 (chromatin-modulating protein MRC1): acts upstream of or within, IMP PMID:18632578
- RTT101 (cullin RTT101): involved in, IMP PMID:18704118
- SLX1 (endonuclease): involved in, NAS PMID:12832395
- SLX4 (Slx4p): involved in, NAS PMID:12832395
- TOF1 (Tof1p): acts upstream of or within, IMP PMID:18632578
- YEN1 (crossover junction endodeoxyribonuclease): involved in, ISS

Complexes and other annotated entities (1):
- SLX1-SLX4 structure-specific endonuclease complex: involved in, NAS PMID:12832395

Further genes annotated to more specific terms (5):
DNA2, PIF1, RAD5, RAD51, RRM3
